# signal peptidase activity

Organism: Rattus norvegicus
Source: Gene Ontology annotations
Aspect: molecular function
Evidence codes: IDA direct assay; IEA electronic annotation; ISO sequence orthology; ISS sequence or structural similarity

An endopeptidase that cleaves a hydrophobic, N-terminal signal or leader sequences from mitochondrial, secreted and periplasmic proteins.

Genes annotated directly (5):
- Furin (furin (paired basic amino acid cleaving enzyme)): enables, ISO
- Immp2l (inner mitochondrial membrane peptidase subunit 2): enables, ISO
- Pmpcb (peptidase, mitochondrial processing subunit beta): enables, IDA PMID:12433926; IEA
- Sec11a (SEC11 homolog A, signal peptidase complex subunit): enables, IEA; ISS; ISO
- Sec11c (SEC11 homolog C, signal peptidase complex subunit): enables, IEA; ISS; ISO

Identifier: GO:0009003
Parent terms: is a endopeptidase activity
